Hox-like homeobox transcription factors (HOXL)
Drosophila melanogaster, FlyBase gene groups

Identifier: FBgg0000747
Parent terms: subgroup of Homeobox transcription factors (HBTF)

Members (17):
- Antp (Antennapedia)
- abd-A (abdominal A)
- ftz (fushi tarazu)
- Dfd (Deformed)
- btn (buttonless)
- Scr (Sex combs reduced)
- Ubx (Ultrabithorax)
- ro (rough)
- zen2 (zerknullt-related)
- zen (zerknullt)
- bcd (bicoid)
- lab (labial)
- ind (intermediate neuroblasts defective)
- pb (proboscipedia)
- cad (caudal)
- eve (even skipped)
- Abd-B (Abdominal B)
